# Congenital erythrocytosis

Organism: Homo sapiens
Source: Human Protein Atlas

Genes (6):
- BPGM (bisphosphoglycerate mutase)
- EGLN1 (egl-9 family hypoxia inducible factor 1)
- EPAS1 (endothelial PAS domain protein 1)
- EPO (erythropoietin)
- EPOR (erythropoietin receptor)
- VHL (von Hippel-Lindau tumor suppressor)
